Organism: Rattus norvegicus
Source: Gene Ontology annotations
Aspect: cellular component
Evidence codes: IEA electronic annotation; ISO sequence orthology

Genes annotated directly (2):
- Scimp: located in, ISO
- Icam5 (intercellular adhesion molecule 5): located in, IEA; ISO

GO term: uropod membrane
The portion of the plasma membrane surrounding a uropod.
Identifier: GO:0031259
Synonyms: uropodium membrane
Parent terms: is a cell projection membrane; is a cell trailing edge membrane; part of uropod
